# Roberts syndrome ORPHA:3103

Organism: Homo sapiens
Source: Enrichr library Orphanet Augmented 2021
Set type: genes associated with a disease
Resource: http://www.orphadata.org/

Genes (101):
- DLGAP5 (DLG associated protein 5)
- DEPDC1B (DEP domain containing 1B)
- KIF18B (kinesin family member 18B)
- NUF2 (NUF2 component of NDC80 kinetochore complex)
- ESPL1 (extra spindle pole bodies like 1, separase)
- PARPBP (PARP1 binding protein)
- CCNA2 (cyclin A2)
- ATAD2 (ATPase family AAA domain containing 2)
- NUSAP1 (nucleolar and spindle associated protein 1)
- CENPI (centromere protein I)
- GINS4 (GINS complex subunit 4)
- RAD51 (RAD51 recombinase)
- NDC80 (NDC80 kinetochore complex component)
- HELLS (helicase, lymphoid specific)
- NEIL3 (nei like DNA glycosylase 3)
- PCLAF (PCNA clamp associated factor)
- TICRR (TOPBP1 interacting checkpoint and replication regulator)
- CDC6 (cell division cycle 6)
- CDCA3 (cell division cycle associated 3)
- SKA3 (spindle and kinetochore associated complex subunit 3)
- GINS3 (GINS complex subunit 3)
- TPX2 (TPX2 microtubule nucleation factor)
- FBXO5 (F-box protein 5)
- BRCA1 (BRCA1 DNA repair associated)
- TTF2 (transcription termination factor 2)
- ASPM (assembly factor for spindle microtubules)
- CIP2A (cellular inhibitor of PP2A)
- ATAD5 (ATPase family AAA domain containing 5)
- WDHD1 (WD repeat and HMG-box DNA binding protein 1)
- ESCO2 (establishment of sister chromatid cohesion N-acetyltransferase 2)
- AUNIP (aurora kinase A and ninein interacting protein)
- BUB1B (BUB1 mitotic checkpoint serine/threonine kinase B)
- POLQ (DNA polymerase theta)
- SGO2 (shugoshin 2)
- PRR11 (proline rich 11)
- ARHGAP11A (Rho GTPase activating protein 11A)
- CDCA2 (cell division cycle associated 2)
- GINS1 (GINS complex subunit 1)
- MAD2L1 (mitotic arrest deficient 2 like 1)
- FANCI (FA complementation group I)
- CHEK1 (checkpoint kinase 1)
- ERCC6L (ERCC excision repair 6 like DNA helicase)
- RRM2 (ribonucleotide reductase regulatory subunit M2)
- KNTC1 (kinetochore associated 1)
- KIF14 (kinesin family member 14)
- EXO1 (exonuclease 1)
- KIF11 (kinesin family member 11)
- HJURP (Holliday junction recognition protein)
- KIF20B (kinesin family member 20B)
- CENPL (centromere protein L)
- DIAPH3 (diaphanous related formin 3)
- DDIAS (DNA damage induced apoptosis suppressor)
- TOP2A (DNA topoisomerase II alpha)
- DEPDC1 (DEP domain containing 1)
- DTL (denticleless E3 ubiquitin protein ligase adapter)
- SHCBP1 (SHC binding and spindle associated 1)
- CENPK (centromere protein K)
- FANCD2 (FA complementation group D2)
- WDR76 (WD repeat domain 76)
- MTBP (MDM2 binding protein)
- MCM10 (minichromosome maintenance 10 replication initiation factor)
- SKA1 (spindle and kinetochore associated complex subunit 1)
- CLSPN (claspin)
- KIF15 (kinesin family member 15)
- NEK2 (NIMA related kinase 2)
- GTSE1 (G2 and S-phase expressed 1)
- BRCA2 (BRCA2 DNA repair associated)
- MND1 (meiotic nuclear divisions 1)
- SMC4 (structural maintenance of chromosomes 4)
- KIF18A (kinesin family member 18A)
- UHRF1 (ubiquitin like with PHD and ring finger domains 1)
- PRC1 (protein regulator of cytokinesis 1)
- NCAPG2 (non-SMC condensin II complex subunit G2)
- NUP155 (nucleoporin 155)
- STIL (STIL centriolar assembly protein)
- SPC24 (SPC24 component of NDC80 kinetochore complex)
- NCAPG (non-SMC condensin I complex subunit G)
- ECT2 (epithelial cell transforming 2)
- BUB1 (BUB1 mitotic checkpoint serine/threonine kinase)
- MCM8 (minichromosome maintenance 8 homologous recombination repair factor)
- FIRRM (FIGNL1 interacting regulator of recombination and mitosis)
- BRIP1 (BRCA1 interacting DNA helicase 1)
- SPC25 (SPC25 component of NDC80 kinetochore complex)
- TTK (TTK protein kinase)
- MCM4 (minichromosome maintenance complex component 4)
- MELK (maternal embryonic leucine zipper kinase)
- HMMR (hyaluronan mediated motility receptor)
- XRCC2 (X-ray repair cross complementing 2)
- TROAP (trophinin associated protein)
- CHAF1B (chromatin assembly factor 1 subunit B)
- CKAP2L (cytoskeleton associated protein 2L)
- CENPE (centromere protein E)
- FOXM1 (forkhead box M1)
- SGO1 (shugoshin 1)
- CENPF (centromere protein F)
- KNL1 (kinetochore scaffold 1)
- KIF23 (kinesin family member 23)
- ORC1 (origin recognition complex subunit 1)
- RAD51AP1 (RAD51 associated protein 1)
- GINS2 (GINS complex subunit 2)
- BIRC5 (baculoviral IAP repeat containing 5)
